Organism: Macaca mulatta
Source: Gene Ontology annotations
Aspect: molecular function
Evidence codes: IBA biological aspect of ancestor; IEA electronic annotation

Genes annotated directly (1):
- TYW5 (tRNA-yW synthesizing protein 5): enables, IEA; IBA

GO term: tRNA(Phe) (7-(3-amino-3-carboxypropyl)wyosine37-C2)-hydroxylase activity
Catalysis of the reaction: 2-oxoglutarate + O2 + 7-[(3S)-(3-amino-3-carboxypropyl)]-wyosine37 in tRNAPhe = succinate + carbon dioxide + 7-(2-hydroxy-3-amino-3-carboxypropyl)-wyosine37 in tRNAPhe.
Identifier: GO:0102524
Synonyms: tRNAPhe (7-(3-amino-3-carboxypropyl)wyosine37-C2)-hydroxylase activity
Parent terms: is a 2-oxoglutarate-dependent dioxygenase activity; is a catalytic activity, acting on a tRNA
